# PMC7547598 F8

Organism: Homo sapiens
Source: Enrichr library PFOCR Pathways 2023
Set type: genes read from a pathway figure of a published paper
Resource: https://pfocr.wikipathways.org/

Genes (15):
- BCL10 (BCL10 immune signaling adaptor)
- CBL (Cbl proto-oncogene)
- CD28 (CD28 molecule)
- CD48 (CD48 molecule)
- CDK4 (cyclin dependent kinase 4)
- CTLA4 (cytotoxic T-lymphocyte associated protein 4)
- FYN (FYN proto-oncogene, Src family tyrosine kinase)
- GRB2 (growth factor receptor bound protein 2)
- ICOS (inducible T cell costimulator)
- IL4 (interleukin 4)
- ITK (IL2 inducible T cell kinase)
- LAT (linker for activation of T cells)
- LCK (LCK proto-oncogene, Src family tyrosine kinase)
- NLK (nemo like kinase)
- ZAP70 (zeta chain of T cell receptor associated protein kinase 70)

Study: PMC7547598
